Nonsense Mediated Decay (NMD) Independent Of The Exon Junction Complex (EJC)
Homo sapiens, Enrichr library Reactome Pathways 2024

Set type: genes taking part in a curated pathway
Resource: https://reactome.org/download-data

Genes (100):
- 18S RRNA
- 28S RRNA
- 5.8S RRNA
- 5S RRNA
- EIF4G1 (eukaryotic translation initiation factor 4 gamma 1)
- ETF1 (eukaryotic translation termination factor 1)
- FAU (FAU ubiquitin like and ribosomal protein S30 fusion)
- GSPT1 (G1 to S phase transition 1)
- GSPT2 (G1 to S phase transition 2)
- NCBP1 (nuclear cap binding protein subunit 1)
- NCBP2 (nuclear cap binding protein subunit 2)
- PABPC1 (poly(A) binding protein cytoplasmic 1)
- RPL10 (ribosomal protein L10)
- RPL10A (ribosomal protein L10a)
- RPL10L (ribosomal protein L10 like)
- RPL11 (ribosomal protein L11)
- RPL12 (ribosomal protein L12)
- RPL13 (ribosomal protein L13)
- RPL13A (ribosomal protein L13a)
- RPL14 (ribosomal protein L14)
- RPL15 (ribosomal protein L15)
- RPL17 (ribosomal protein L17)
- RPL18 (ribosomal protein L18)
- RPL18A (ribosomal protein L18a)
- RPL19 (ribosomal protein L19)
- RPL21 (ribosomal protein L21)
- RPL22 (ribosomal protein L22)
- RPL22L1 (ribosomal protein L22 like 1)
- RPL23 (ribosomal protein L23)
- RPL23A (ribosomal protein L23a)
- RPL24 (ribosomal protein L24)
- RPL26 (ribosomal protein L26)
- RPL26L1 (ribosomal protein L26 like 1)
- RPL27 (ribosomal protein L27)
- RPL27A (ribosomal protein L27a)
- RPL28 (ribosomal protein L28)
- RPL29 (ribosomal protein L29)
- RPL3 (ribosomal protein L3)
- RPL30 (ribosomal protein L30)
- RPL31 (ribosomal protein L31)
- RPL32 (ribosomal protein L32)
- RPL34 (ribosomal protein L34)
- RPL35 (ribosomal protein L35)
- RPL35A (ribosomal protein L35a)
- RPL36 (ribosomal protein L36)
- RPL36A (ribosomal protein L36a)
- RPL36AL (ribosomal protein L36a like)
- RPL37 (ribosomal protein L37)
- RPL37A (ribosomal protein L37a)
- RPL38 (ribosomal protein L38)
- RPL39 (ribosomal protein L39)
- RPL39L (ribosomal protein L39 like)
- RPL3L (ribosomal protein L3 like)
- RPL4 (ribosomal protein L4)
- RPL41 (ribosomal protein L41)
- RPL5 (ribosomal protein L5)
- RPL6 (ribosomal protein L6)
- RPL7 (ribosomal protein L7)
- RPL7A (ribosomal protein L7a)
- RPL8 (ribosomal protein L8)
- RPL9 (ribosomal protein L9)
- RPLP0 (ribosomal protein lateral stalk subunit P0)
- RPLP1 (ribosomal protein lateral stalk subunit P1)
- RPLP2 (ribosomal protein lateral stalk subunit P2)
- RPS10 (ribosomal protein S10)
- RPS11 (ribosomal protein S11)
- RPS12 (ribosomal protein S12)
- RPS13 (ribosomal protein S13)
- RPS14 (ribosomal protein S14)
- RPS15 (ribosomal protein S15)
- RPS15A (ribosomal protein S15a)
- RPS16 (ribosomal protein S16)
- RPS17 (ribosomal protein S17)
- RPS18 (ribosomal protein S18)
- RPS19 (ribosomal protein S19)
- RPS2 (ribosomal protein S2)
- RPS20 (ribosomal protein S20)
- RPS21 (ribosomal protein S21)
- RPS23 (ribosomal protein S23)
- RPS24 (ribosomal protein S24)
- RPS25 (ribosomal protein S25)
- RPS26 (ribosomal protein S26)
- RPS27 (ribosomal protein S27)
- RPS27A (ribosomal protein S27a)
- RPS27L (ribosomal protein S27 like)
- RPS28 (ribosomal protein S28)
- RPS29 (ribosomal protein S29)
- RPS3 (ribosomal protein S3)
- RPS3A (ribosomal protein S3A)
- RPS4X (ribosomal protein S4 X-linked)
- RPS4Y1 (ribosomal protein S4 Y-linked 1)
- RPS4Y2 (ribosomal protein S4 Y-linked 2)
- RPS5 (ribosomal protein S5)
- RPS6 (ribosomal protein S6)
- RPS7 (ribosomal protein S7)
- RPS8 (ribosomal protein S8)
- RPS9 (ribosomal protein S9)
- RPSA (ribosomal protein SA)
- UBA52 (ubiquitin A-52 residue ribosomal protein fusion product 1)
- UPF1 (UPF1 RNA helicase and ATPase)
